Gene set: cell morphogenesis involved in neuron differentiation (GO:0048667)
Species: Caenorhabditis elegans
Database: WormEnrichr library GO Biological Process 2018
Set type: genes annotated to a Gene Ontology biological process

Genes (10):
- lim-6 (LIM/homeobox protein lim-6)
- kpc-1 (Furin-like protease kpc-1)
- unc-51 (Serine/threonine-protein kinase unc-51)
- cdk-5 (Cyclin-dependent-like kinase 5)
- vab-1 (Ephrin receptor 1)
- mnr-1 (Menorin)
- sax-7 (Fibronectin type-III domain-containing protein;Neuroglian)
- sad-1 (Serine/threonine kinase SAD-1)
- dma-1 (LRRCT domain-containing protein)
- ttx-3 (LIM/homeobox protein ttx-3)
